Relations of Homo sapiens PAK2 in MSigDB transcription factor motif sets, through Pathway Commons

PAK2 has its expression controlled by ARNT; E4F1; MYOD1; PAX3; SOX9; SP1; TCF3; TFCP2.